Organism: Candida parapsilosis CDC317
Source: Gene Ontology annotations
Aspect: cellular component
Evidence codes: IEA electronic annotation

Genes annotated directly (1):
- SSO2 (syntaxin): located in, IEA

GO term: prospore membrane spindle pole body attachment site
The region of the prospore membrane to which the spindle pole body (SPB) is anchored; the prospore membrane extends from the SPB attachment site to surround the spore nucleus.
Identifier: GO:0070057
Synonyms: forespore membrane SPB attachment site; forespore membrane spindle pole body attachment site; prospore membrane SPB attachment site
Parent terms: is a cellular anatomical structure; part of prospore membrane
